# semaphorin receptor activity

Organism: Mus musculus
Source: Gene Ontology annotations
Aspect: molecular function
Evidence codes: IBA biological aspect of ancestor; IDA direct assay; IEA electronic annotation; IGI genetic interaction; IMP mutant phenotype; IPI physical interaction; ISO sequence orthology; ISS sequence or structural similarity

Combining with a semaphorin, and transmitting the signal from one side of the membrane to the other to initiate a change in cell activity.

Genes annotated directly (13):
- Plxna3 (plexin A3): enables, IMP PMID:19717441; IEA; IBA
- Nrp2 (neuropilin 2): enables, IDA PMID:15239958; IEA; IBA
- Nrp1 (neuropilin 1): enables, IGI with Plxna4 PMID:12591607; IDA PMID:15239958; IPI with UniProtKB:Q6ZQ83 PMID:15239958; IEA; 2 more
- Met (met proto-oncogene, receptor tyrosine kinase): enables, IEA
- Plxnd1 (plexin D1): enables, IPI with Nrp1 PMID:15239958; IDA PMID:17318185; IMP (has input Sema3e; part of negative regulation of neuron apoptotic process; occurs in hypothalamic gonadotropin-releasing hormone neuron; occurs in brain) PMID:25985275; IEA; 1 more
- Plxnb3 (plexin B3): enables, IEA; ISS; IBA; ISO
- Plxna4 (plexin A4): enables, IGI with Nrp1 PMID:12591607; IEA; IBA
- Trem2 (triggering receptor expressed on myeloid cells 2): contributes to, IEA; ISO | enables, IDA (occurs in dendritic cell) PMID:16715077
- Plxna2 (plexin A2): enables, IGI with Plxna2 PMID:18327254; IGI with Sema6a PMID:18327254; IPI with Sema6a PMID:18327254; IMP PMID:20877282; 2 more
- Plxnc1 (plexin C1): enables, IEA; IBA
- Plxna1 (plexin A1): contributes to, IEA; ISO | enables, IPI with Sema3a PMID:15239958; IDA PMID:16715077; IPI with Sema6d PMID:17145500; IPI with Sema6c PMID:17145500; 2 more
- Plxnb1 (plexin B1): enables, IMP PMID:19788569; IMP (occurs in osteoblast; has input Sema4d) PMID:22019888; IEA; ISS; 2 more
- Plxnb2 (plexin B2): enables, IMP PMID:17554007; IEA; IBA

Identifier: GO:0017154
Parent terms: is a transmembrane signaling receptor activity
